Disease: osteogenesis imperfecta type 11
Species: Danio rerio
Database: Alliance of Genome Resources disease annotations
Description: An osteogenesis imperfecta that has material basis in mutation in the FKBP10 gene on chromosome 17q21.
Identifier: DOID:0110351
Synonyms: OI11; OI, type XI; osteogenesis imperfecta type XI
Parent terms: is a autosomal recessive disease; is a osteogenesis imperfecta
Evidence codes: IEA electronic annotation

Associated genes (2):
- fkbp10a (FKBP prolyl isomerase 10a): implicated via orthology, IEA based on FKBP10 (Hsa)
- fkbp10b (FKBP prolyl isomerase 10b): implicated via orthology, IEA based on FKBP10 (Hsa)
